Drugs and their targets in the Therapeutic Target Database (DSigDB)
Organism: Homo sapiens

CHEMBL222504: inhibitor of ADORA1
muscimol: agonist of ADORA1
CHEMBL376778: inhibitor of ADORA1
Tecadenoson: agonist of ADORA1; drug s of ADORA1
CHEMBL176295: inhibitor of ADORA1
CHEMBL205194: inhibitor of ADORA1
CHEMBL222719: inhibitor of ADORA1
CHEMBL222432: inhibitor of ADORA1
CHEMBL1090687: inhibitor of ADORA1
Anthoptilide C: inhibitor of ADORA1
CHEMBL17121: inhibitor of ADORA1, ADORA2A
caffeine: antagonist of ADORA1, ADORA2A; multitarget of ADORA1, ADORA2A; drug s of ADORA1, ADORA2A
FK-838: inhibitor of ADORA1, ADORA2A
Rolofylline: antagonist of ADORA1, ADORA2A; drug s of ADORA1, ADORA2A
2-phenylpropoxyadenosine: inhibitor of ADORA1, ADORA2A
CHEMBL59673: inhibitor of ADORA1, ADORA2A
Sch 58261: antagonist of GRM1, ADORA2A; drug s of GRM1; inhibitor of ADORA1, ADORA2A
CHEMBL381729: inhibitor of ADORA1, ADORA2A
Kuanoniamine D: inhibitor of ADORA1, ADORA2A
9-Ethyladenine: inhibitor of ADORA1, ADORA2A
1-Methylxanthine: inhibitor of ADORA1, ADORA2A, ADORA2B
ST-1535: inhibitor of ADORA1, ADORA2A, ADORA2B
PSB 1115: inhibitor of ADORA1, ADORA2A, ADORA2B
PD-115199: inhibitor of ADORA1, ADORA2A, ADORA2B
FK-453: inhibitor of ADORA1, ADORA2A, ADORA2B
PSB-601: inhibitor of ADORA1, ADORA2A, ADORA2B
PSB-0788: inhibitor of ADORA1, ADORA2A, ADORA2B
2-Hydroxyadenosine: inhibitor of ADORA1, ADORA2A, ADORA2B
ZM 241385: inhibitor of ADORA1, ADORA2A, ADORA2B
9-propyl-9h-purin-6-amine: inhibitor of ADORA1, ADORA2A, ADORA2B
GNF-Pf-2700: inhibitor of ADORA1, ADORA2A, ADORA2B
KF-17837: inhibitor of ADORA1, ADORA2A, ADORA2B
CHEMBL305322: inhibitor of ADORA1, ADORA2A, ADORA3
CHEMBL204780: inhibitor of ADORA1, ADORA2A, ADORA3
CHEMBL207529: inhibitor of ADORA1, ADORA2A, ADORA3
Metrifudil: inhibitor of ADORA1, ADORA2A, ADORA3
CHEMBL60156: inhibitor of ADORA1, ADORA2A, ADORA3
CHEMBL223977: inhibitor of ADORA1, ADORA2A, ADORA3
CHEMBL207824: inhibitor of ADORA1, ADORA2A, ADORA3
SCH-442416: inhibitor of ADORA1, ADORA2A, ADORA3
